Gene set: RNA degradation
Species: Drosophila melanogaster
Database: FlyEnrichr library KEGG 2019
Set type: genes taking part in a curated pathway

Genes (58):
- CG10418 (uncharacterized protein)
- CG15262 (uncharacterized protein)
- CG17768 (uncharacterized protein)
- CG2021 (uncharacterized protein)
- CG3909 (uncharacterized protein)
- CG6610 (uncharacterized protein)
- CG8777 (uncharacterized protein)
- CG9344 (uncharacterized protein)
- Cnot4 (CCR4-NOT transcription complex subunit 4)
- Csl4 (Csl4)
- DCP1 (Decapping protein 1)
- DCP2 (Decapping protein 2)
- Dcps (Decapping enzyme, scavenger)
- Dis3 (Dis3)
- Edc3 (Enhancer of decapping 3)
- Eno (Enolase)
- Ge-1 (Ge-1)
- Hsc70-5 (Heat shock protein 70 cognate 5)
- Hsp60A (Heat shock protein 60A)
- Hsp60B (Heat shock protein 60B)
- Hsp60C (Heat shock protein 60C)
- Hsp60D (Heat shock protein 60D)
- LSm1 (Like Sm 1)
- LSm3 (Like Sm 3)
- LSm7 (Like Sm 7)
- me31B (maternal expression at 31B)
- Mpp6 (M-phase phosphoprotein 6)
- Mtr3 (Mtr3)
- Mtr4 (Mtr4 helicase)
- Not1 (Not1)
- Not10 (CCR4-NOT transcription complex subunit 10)
- Not3 (CCR4-NOT transcription complex subunit 3)
- pAbp (poly(A) binding protein)
- PAN2 (Poly(A)-binding protein-dependent poly(A) ribonuclease 2)
- PAN3 (Poly(A) specific ribonuclease subunit PAN3)
- Patr-1 (Protein associated with topo II related - 1)
- pcm (pacman)
- Pfk (Phosphofructokinase)
- PNPase (Polynucleotide phosphorylase)
- Pop2 (Pop2)
- Rat1 (Rat1 5'-3' exoribonuclease)
- Rcd-1 (Required for cell differentiation 1)
- Rcd-1r (Rcd-1 related)
- Rga (Regena)
- Rhau (RHAU helicase)
- Rrp4 (Rrp4)
- Rrp40 (Ribosomal RNA processing 40)
- Rrp42 (Rrp42)
- Rrp45 (Rrp45)
- Rrp46 (Rrp46)
- Rrp47 (Ribosomal RNA processing 47)
- Rrp6 (Rrp6)
- Ski6 (Ski6)
- Tob (Transducer of ERBB2)
- Trf4-1 (Topoisomerase related function 4-1)
- Trf4-2 (Topoisomerase related function 4-2)
- tst (twister)
- twin (twin)
